SEPSECS
Homo sapiens, miEAA, miRTarBase mature

microRNAs (6):
hsa-miR-216a-5p, hsa-miR-1264, hsa-miR-513c-5p, hsa-miR-100-5p, hsa-miR-548c-3p, hsa-miR-514b-5p
